Organism: Homo sapiens
Source: Enrichr library Rummagene transcription factors
Set type: gene sets mined from supplementary tables of open-access papers
Resource: https://rummagene.com/

Genes (10):
ARL3 GREB1 ADCY2 KSR2 RALGPS1 PHLPP2 RGS5 CASK ICA1L AGPAT5

Gene set: PMC4124500-2045-3701-4-35.pdf-8-ARNT2 ARNT2
Study: PMC4124500
